mitochondrial DNA depletion syndrome
Rattus norvegicus, Rat Genome Database disease ontology annotations

A mitochondrial metabolism disease that is characterized by significant reduction in mitochondrial DNA in affected tissues, resulting in impaired mtDNA-encoded protein synthesis and energy production in the affected tissues and organs.

Identifier: DOID:0070329
Synonyms: mitochondrial DNA depletion syndromes; mtDNA depletion syndrome
Parent terms: is a mitochondrial metabolism disease
Child terms with annotated genes: mitochondrial DNA depletion syndrome-21 (1); mitochondrial DNA depletion syndrome 16 (1); mitochondrial DNA depletion syndrome 16B (1); mitochondrial DNA depletion syndrome 17 (1); mitochondrial DNA depletion syndrome 18 (1); mitochondrial DNA depletion syndrome 19 (1); mitochondrial DNA depletion syndrome 20 (1); mitochondrial myopathy and ataxia (1); mitochondrial DNA depletion syndrome 3 (2); Alpers-Huttenlocher syndrome (3); mitochondrial DNA depletion syndrome 5 (2); mitochondrial DNA depletion syndrome 6 (1); mitochondrial DNA depletion syndrome 9 (2); mitochondrial DNA depletion syndrome 11 (1); mitochondrial DNA depletion syndrome 12a (1); mitochondrial DNA depletion syndrome 13 (1); Sengers syndrome (3); mitochondrial DNA depletion syndrome 12b (1); mitochondrial DNA depletion syndrome 14 (1); mitochondrial DNA depletion syndrome 15 (1); Mitochondrial DNA Depletion Syndrome, MNGIE Type (5); Mitochondrial DNA Depletion Syndrome, Myopathic Form (1); Mitochondrial DNA Depletion Syndrome, Hepatocerebral Form, Autosomal Recessive (1)
Evidence codes: ISO sequence orthology; ISS sequence or structural similarity

Genes annotated directly (5):
- Polg (DNA polymerase gamma, catalytic subunit): ISO from ClinVar PMID:12210792
- Twnk (twinkle mtDNA helicase): ISS from MouseDO
- Mpv17 (mitochondrial inner membrane protein MPV17): ISO from ClinVar PMID:17576681
- Tk2 (thymidine kinase 2): ISO from ClinVar PMID:12682338
- Fbxl4 (F-box and leucine-rich repeat protein 4): ISO from ClinVar PMID:23993193

Further genes annotated to more specific terms (24):
- Opa1 (OPA1, mitochondrial dynamin like GTPase)
- Sucla2 (succinate-CoA ligase ADP-forming subunit beta)
- Polg2 (DNA polymerase gamma 2, accessory subunit)
- Suclg1 (succinate-CoA ligase GDP/ADP-forming subunit alpha)
- Agk (acylglycerol kinase)
- Lig3 (DNA ligase 3)
- Slc25a21 (solute carrier family 25 member 21)
- Dguok (deoxyguanosine kinase)
- Msto1 (misato mitochondrial distribution and morphology regulator 1)
- Mgme1 (mitochondrial genome maintenance exonuclease 1)
- Polrmt (RNA polymerase mitochondrial)
- Guk1 (guanylate kinase 1)
- Rrm2b (ribonucleotide reductase regulatory TP53 inducible subunit M2B)
- Rcbtb2 (RCC1 and BTB domain containing protein 2)
- Aqp4 (aquaporin 4)
- Ncaph2 (non-SMC condensin II complex, subunit H2)
- Tkfc (triokinase and FMN cyclase)
- Mrm2 (mitochondrial rRNA methyltransferase 2)
- Suclg2 (succinate-CoA ligase GDP-forming subunit beta)
- Sod2 (superoxide dismutase 2)
- Tfam (transcription factor A, mitochondrial)
- Tymp (thymidine phosphorylase)
- Slc25a4 (solute carrier family 25 member 4)
- Slc25a10 (solute carrier family 25 member 10)
